Disease: tooth disease
Species: Homo sapiens
Database: Rat Genome Database disease ontology annotations
Description: A mouth disease located in the teeth.
Identifier: DOID:1091
Synonyms: teeth disease; tooth diseases
Parent terms: is a mouth disease; is a Stomatognathic Diseases
Child terms with annotated genes: cerebellofaciodental syndrome (1); primary failure of tooth eruption (1); tooth resorption (2); dental fluorosis (3); teeth hard tissue disease (67); bruxism (17); Papillon-Lefevre disease (1); dentinogenesis imperfecta (9); dental pulp disease (10); Malocclusion (7); Tooth Loss (1); Tooth Injuries (1); Tooth Demineralization (8); Edentulous Mouth (1); Toothache (1); Tooth Abnormalities (189)
Evidence codes: EXP inferred from experiment

Genes annotated directly (1):
- RHOA (ras homolog family member A): EXP from CTD PMID:31570889

Further genes annotated to more specific terms (234):
AAK1, ACP4, ACTB, ADCY2, ADNP, ALB, ALPL, ALX4, AMBN, AMELX, AMTN, ANKH, ANKRD11, ANKRD30B, ANTXR1, ARID1B, ARSL, ASCL5, ASXL3, ATP1A3, ATP6V1B2, AXIN2, BAP1, BCOR, BMP2,
BMP4, BMPR2, BRAF, BRF1, CAMP, CBS, CD86, CDH1, CDK13, CFTR, CHCHD2, CHD2, CHD3, CHD7, CHEK2, CHST3, CHSY1, CNNM4, COL11A2, COL17A1, COL1A1, COL1A2, COL2A1, COL4A1, COL7A1,
CSF1, CSNK2A1, CST6, CTBP1, CTNNA1, CTNNB1, CTNND1, CTSC, CTSK, DENND5B, DHDDS, DKK1, DLX3, DNM1L, DPAGT1, DSP, DSPP, DST, EBF3, EDA, EDA2R, EDAR, EDARADD, ELMOD3, ENAM,
EP300, EVC, EVC2, EXOC2, FAM20A, FAM20C, FAT4, FERMT1, FGF10, FGF3, FGFR2, FGFR3, FIS1, FLNB, FOXA2, FPR2, FZD6, GALNS, GATAD1, GJA1, GLI3, GNB2, GPR68, GREM2, GRHL3,
GRIN2A, GZF1, HCN1, HCN2, HCN3, HLA-DQB1, HMGN2, HTR2A, HUWE1, HYCC1, IFIH1, IFNG, IFT172, IGF1, IGF1R, IGFBP3, IKBKG, IL11RA, IL1B, IL1R1, IRF6, IRX5, ITGB6, ITPR1, KAT6B,
KCNQ2, KDF1, KIF4A, KIF5B, KLK4, KMT5B, LAMB3, LEF1, LEMD2, LOC126862586, LONP1, LRP4, LRP6, LTBP3, MAP2K1, MECP2, MEIS2, MFN1, MIA3, MKS1, MMP13, MMP20, MMP9, MRTFB, MSX1,
MTOR, NAA80, NFKBIA, NHS, NOTCH3, NPY1R, NR3C1, NTRK1, ODAPH, OFD1, OPTN, PAX6, PAX9, PCNT, PEX1, PEX26, PEX6, PHIP, PIK3C2A, PITX2, PLCG1, PLXNA1, POLR3A, POLR3B, POLR3GL,
POP1, PSPH, PTBP1, PTCH1, PTEN, PTH1R, RELT, RFT1, RIGI, ROGDI, RPS6KA3, RUNX2, RYR1, S100B, SACK1H, SALL1, SATB1, SBDS, SCN5A, SEH1L, SETD5, SHH, SIX3, SLC10A7, SLC12A2,
SLC24A4, SLC39A13, SMOC2, SP6, SSUH2, STXBP1, TBX1, TBX3, TGFBR2, TLR4, TMCO1, TMEM208, TNF, TNFRSF1A, TP63, TRA2B, TRAF6, TRIO, TRIP11, TRPC5, TSPEAR, TTF2, TYMP, TYR, UBAP1L,
VPS4B, VPS54, WDR72, WNT10A, WNT10B, WWOX, ZBTB20, ZBTB47, ZSWIM6
